Organism: Candida parapsilosis CDC317
Source: Gene Ontology annotations
Aspect: biological process
Evidence codes: IEA electronic annotation

Genes annotated directly (2):
- CPAR2_102310 (DNA ligase (ATP)): acts upstream of or within, IEA
- LIG4 (DNA ligase (ATP)): acts upstream of or within, IEA

Further genes annotated to more specific terms (5):
RAD32 POL30 HYS2 POL3 REV3

GO term: DNA biosynthetic process
The biosynthetic process resulting in the formation of DNA.
Identifier: GO:0071897
Synonyms: DNA anabolism; DNA biosynthesis; DNA formation; DNA synthesis
Parent terms: is a DNA metabolic process; is a nucleic acid biosynthetic process
Child terms with annotated genes: DNA synthesis involved in DNA repair (2); DNA synthesis involved in DNA replication (3)
